Organism: Rattus norvegicus
Source: Rat Genome Database disease ontology annotations
Evidence codes: IEP expression pattern; ISO sequence orthology

Genes annotated directly (3):
- Ntrk2 (neurotrophic receptor tyrosine kinase 2): IEP PMID:25880108
- Scn8a (sodium voltage-gated channel alpha subunit 8): ISO from CTD PMID:23382806
- Scn9a (sodium voltage-gated channel alpha subunit 9): ISO from CTD PMID:23382806

Disease: Postherpetic Neuralgia
Pain in nerves, frequently involving facial SKIN, resulting from the activation the latent varicella-zoster virus (HERPESVIRUS 3, HUMAN). The two forms of the condition preceding the pain are HERPES ZOSTER OTICUS; and HERPES ZOSTER OPHTHALMICUS. Following the healing of the rashes and blisters, the pain sometimes persists.
Identifier: DOID:9002512
Parent terms: is a Neuralgia
